# GUANIDINE

Organism: Homo sapiens
Source: Probes & Drugs

Targets (41):
- KCNA3 (potassium voltage-gated channel subfamily A member 3): blocker; drug target
- KCNH2 (potassium voltage-gated channel subfamily H member 2): blocker; drug target
- KCNA10 (potassium voltage-gated channel subfamily A member 10): blocker; drug target
- KCNG4 (potassium voltage-gated channel modifier subfamily G member 4): blocker; drug target
- KCNV2 (potassium voltage-gated channel modifier subfamily V member 2): blocker; drug target
- ALDH2 (aldehyde dehydrogenase 2 family member): inhibitor
- KCNC3 (potassium voltage-gated channel subfamily C member 3): blocker; drug target
- KCNH4 (potassium voltage-gated channel subfamily H member 4): blocker; drug target
- KCNH1 (potassium voltage-gated channel subfamily H member 1): blocker; drug target
- KCNH3 (potassium voltage-gated channel subfamily H member 3): blocker; drug target
- KCNC2 (potassium voltage-gated channel subfamily C member 2): blocker; drug target
- KCNS2 (potassium voltage-gated channel modifier subfamily S member 2): blocker; drug target
- KCNB2 (potassium voltage-gated channel subfamily B member 2): blocker; drug target
- KCNQ3 (potassium voltage-gated channel subfamily Q member 3): blocker; drug target
- KCNH6 (potassium voltage-gated channel subfamily H member 6): blocker; drug target
- KCNC4 (potassium voltage-gated channel subfamily C member 4): blocker; drug target
- KCNG1 (potassium voltage-gated channel modifier subfamily G member 1): blocker; drug target
- KCNS1 (potassium voltage-gated channel modifier subfamily S member 1): blocker; drug target
- KCND3 (potassium voltage-gated channel subfamily D member 3): blocker; drug target
- KCNA6 (potassium voltage-gated channel subfamily A member 6): blocker; drug target
- KCNH7 (potassium voltage-gated channel subfamily H member 7): blocker; drug target
- KCNA5 (potassium voltage-gated channel subfamily A member 5): blocker; drug target
- KCNA1 (potassium voltage-gated channel subfamily A member 1): blocker; drug target
- KCNS3 (potassium voltage-gated channel modifier subfamily S member 3): blocker; drug target
- KCNG3 (potassium voltage-gated channel modifier subfamily G member 3): blocker; drug target
- KCNQ5 (potassium voltage-gated channel subfamily Q member 5): blocker; drug target
- KCNC1 (potassium voltage-gated channel subfamily C member 1): blocker; drug target
- KCNQ2 (potassium voltage-gated channel subfamily Q member 2): blocker; drug target
- KCNB1 (potassium voltage-gated channel subfamily B member 1): blocker; drug target
- KCNH5 (potassium voltage-gated channel subfamily H member 5): blocker; drug target
- KCNA2 (potassium voltage-gated channel subfamily A member 2): blocker; drug target
- KCNQ1 (potassium voltage-gated channel subfamily Q member 1): blocker; drug target
- KCND2 (potassium voltage-gated channel subfamily D member 2): blocker; drug target
- KCNG2 (potassium voltage-gated channel modifier subfamily G member 2): blocker; drug target
- KCNQ4 (potassium voltage-gated channel subfamily Q member 4): blocker; drug target
- KCNA7 (potassium voltage-gated channel subfamily A member 7): blocker; drug target
- KCNA4 (potassium voltage-gated channel subfamily A member 4): blocker; drug target
- KCNV1 (potassium voltage-gated channel modifier subfamily V member 1): blocker; drug target
- KCNH8 (potassium voltage-gated channel subfamily H member 8): blocker; drug target
- KCNF1 (potassium voltage-gated channel modifier subfamily F member 1): blocker; drug target
- KCND1 (potassium voltage-gated channel subfamily D member 1): blocker; drug target
